# hemorrhage

Organism: Rattus norvegicus
Source: Rat Genome Database, Mammalian Phenotype annotations

loss of blood from the vascular compartment to the exterior or into nonvascular body space as a result of rupture or severance of the blood vessels

Genes whose perturbation gives this phenotype (1):
- F8 (coagulation factor VIII): PMID:24931420

Further genes annotated to more specific terms (3):
Apc, Ccdc39, Ccdc85c

Identifier: MP:0001914
Synonyms: bleeding; haemorrhage
Parent terms: is a abnormal blood circulation
Child terms with annotated genes: internal hemorrhage (4)
